Organism: Homo sapiens
Source: Rat Genome Database disease ontology annotations
Evidence codes: IAGP association of genotype and phenotype

Genes annotated directly (1):
- NTRK2 (neurotrophic receptor tyrosine kinase 2): IAGP from ClinVar; IAGP from OMIM; IAGP from ClinVar PMID:25741868

Disease: developmental and epileptic encephalopathy 58
A developmental and epileptic encephalopathy characterized by onset in the first days or months of life of infantile spasms and refractory seizures, global developmental delay, and impaired intellectual development that has material basis in heterozygous mutation in the NTRK2 gene on chromosome 9q21.
Identifier: DOID:0080285
Synonyms: DEE58; early infantile epileptic encephalopathy 58; EIEE58
Parent terms: is a early infantile epileptic encephalopathy; is a autosomal dominant disease; is a developmental and epileptic encephalopathy
